GO term: host-mediated suppression of viral transcription
Species: Rattus norvegicus
Database: Gene Ontology annotations
Description: A process in which a host organism interferes with, inhibits or disrupts viral transcription.
Identifier: GO:0043922
Synonyms: negative regulation by host of viral transcription; negative regulation of viral transcription by host
Parent terms: is a host-mediated perturbation of viral transcription; is a host-mediated suppression of viral proces
Aspect: biological process
Evidence codes: IEA electronic annotation; ISO sequence orthology; ISS sequence or structural similarity

Genes annotated directly (10):
- Brd4 (bromodomain containing 4): involved in, ISO
- Ccl3 (C-C motif chemokine ligand 3): involved in, ISS
- Hmga2 (high mobility group AT-hook 2): involved in, ISS; IEA; ISO
- Hmox1 (heme oxygenase 1): involved in, ISO
- Inpp5k (inositol polyphosphate-5-phosphatase K): involved in, IEA
- Pou2f3 (POU class 2 homeobox 3): involved in, IEA
- Rest (RE1-silencing transcription factor): involved in, ISS
- Tardbp (TAR DNA binding protein): involved in, IEA; ISO
- Tfap4 (transcription factor AP-4): involved in, IEA
- Zfp639 (zinc finger protein 639): involved in, ISS; IEA
